Organism: Homo sapiens
Source: miEAA, NPInter mature

microRNAs (51):
hsa-miR-302b-3p, hsa-miR-30e-3p, hsa-miR-30d-3p, hsa-miR-624-3p, hsa-miR-300, hsa-miR-520f-3p, hsa-miR-28-3p, hsa-miR-30c-1-3p, hsa-miR-494-3p, hsa-miR-449b-3p, hsa-miR-571, hsa-miR-193b-3p, hsa-miR-381-3p, hsa-miR-190a-5p, hsa-miR-6835-3p, hsa-miR-30a-3p, hsa-miR-520b-3p, hsa-miR-520c-3p, hsa-miR-302d-3p, hsa-miR-1827, hsa-miR-574-3p, hsa-miR-302e, hsa-miR-7-1-3p, hsa-miR-372-3p, hsa-miR-520e-3p,
hsa-miR-708-3p, hsa-miR-876-5p, hsa-miR-550a-5p, hsa-miR-1224-3p, hsa-miR-302c-3p, hsa-miR-30b-3p, hsa-miR-182-3p, hsa-miR-155-3p, hsa-miR-423-3p, hsa-miR-520d-3p, hsa-miR-124-3p, hsa-miR-7-2-3p, hsa-miR-449a, hsa-miR-545-3p, hsa-miR-506-3p, hsa-miR-520a-3p, hsa-miR-466, hsa-miR-940, hsa-miR-190b-5p, hsa-miR-373-3p, hsa-miR-302a-3p, hsa-miR-449c-3p, hsa-miR-512-3p, hsa-miR-644a, hsa-miR-3167,
hsa-miR-34b-3p

microRNA set: DHX40
